Organism: Mus musculus
Source: Rat Genome Database disease ontology annotations
Evidence codes: IAGP association of genotype and phenotype; ISO sequence orthology

Genes annotated directly (3):
- Ank2 (ankyrin 2, brain): ISO from ClinVar
- Bmpr1b (bone morphogenetic protein receptor, type 1B): ISO from ClinVar
- Gdf5 (growth differentiation factor 5): IAGP from MouseDO; ISO from CTD; ISO from OMIM; 2 more

Disease: fibular hypoplasia and complex brachydactyly
An acromesomelic dysplasia that is characterized by severe reduction or absence of the fibula and complex brachydactyly.
Identifier: DOID:0050790
Synonyms: acromesomelic dysplasia 2B; AMD2B; Du Pan syndrome
Parent terms: is a brachydactyly; is a autosomal recessive disease; is a acromesomelic dysplasia
